Organism: Homo sapiens
Source: Enrichr library Jensen COMPARTMENTS
Set type: proteins located in a subcellular compartment
Resource: http://compartments.jensenlab.org/

Genes (37):
ALDH2, ASPN, ASZ1, ATP2B1, CD53, CISH, CSF2, CTTNBP2, EPOR, GOLPH3, IFNG, IL2RA, IL6, ITGB2, KCNQ1DN, KRT10, KRT8, LMAN1, LRP1, MYBL1, MYCL, PAF1, PDCL2, PREB, PUM3,
RAB6A, RAP1B, SEC13, SEC16A, SEC16B, SEC24B, SOCS1, TAMALIN, TERC, TESC, TFG, TSPO

Set: DNA replication termination region
